non-syndromic X-linked intellectual disability 1
Danio rerio, Alliance of Genome Resources disease annotations

A non-syndromic X-linked intellectual disability characterized by moderate to severe intellectual disability in males and varying levels of intellectual disability in females that has material basis in hemizygous or heterozygous mutation in the IQSEC2 gene on chromosome Xp11.22.

Identifier: DOID:0112038
Synonyms: INTELLECTUAL DISABILITY, X-LINKED 1; MRX; MRX1; MRX18; MRX78; XLID1
Parent terms: is a non-syndromic X-linked intellectual disability; is a X-linked dominant disease
Evidence codes: IEA electronic annotation

Associated genes (2):
- arxa (aristaless related homeobox a): implicated via orthology, IEA based on alr-1 (Cel)
- iqsec2b (IQ motif and Sec7 domain ArfGEF 2b): implicated via orthology, IEA based on IQSEC2 (Hsa)
